# telomere tethering at nuclear periphery

Organism: Canis lupus familiaris
Source: Gene Ontology annotations
Aspect: biological process
Evidence codes: IBA biological aspect of ancestor; IEA electronic annotation

The process in which a telomere is maintained in a specific location at the nuclear periphery.

Genes annotated directly (2):
- NUP160 (nucleoporin 160): involved in, IBA
- NUP98 (nucleoporin 98 and 96 precursor): involved in, IBA; IEA

Further genes annotated to more specific terms (4):
- FBXO47 (F-box protein 47)
- SUN1 (Sad1 and UNC84 domain containing 1)
- TERB1 (telomere repeat binding bouquet formation protein 1)
- TERB2 (telomere repeat binding bouquet formation protein 2)

Identifier: GO:0034398
Parent terms: is a telomere localization
Child terms with annotated genes: meiotic telomere tethering at nuclear periphery (4)
